primary ciliary dyskinesia 25
Xenopus laevis, Alliance of Genome Resources disease annotations

A primary ciliary dyskinesia that is characterized by autosomal recessive inheritance with inner and outer dynein arm defect, recurrent upper and lower airway disease, bronchiectasis, decreased fertility and variable occurence of laterality defects and has material basis in homozygous or compound heterozygous mutation in the DYX1C1 gene on chromosome 15q21.

Identifier: DOID:0110615
Synonyms: CILD25; primary ciliary dyskinesia 25, with or without situs inversus
Parent terms: is a primary ciliary dyskinesia
Evidence codes: IEA electronic annotation

Associated genes (1):
- dnaaf4.L (dynein axonemal assembly factor 4 L homeolog): implicated via orthology, IEA based on DNAAF4 (Hsa)
